response to bacterium
Sus scrofa, Gene Ontology annotations

Any process that results in a change in state or activity of a cell or an organism (in terms of movement, secretion, enzyme production, gene expression, etc.) as a result of a stimulus from a bacterium.

Identifier: GO:0009617
Synonyms: response to bacteria
Parent terms: is a response to other organism
Child terms with annotated genes: response to molecule of bacterial origin (130); response to symbiotic bacterium (2); detection of bacterium (3); defense response to bacterium (207); response to Gram-positive bacterium (2)
Aspect: biological process
Further genes annotated only to more specific terms: 315
Evidence codes: IBA biological aspect of ancestor; IEA electronic annotation; ISS sequence or structural similarity

Genes annotated directly (1):
- VIL1 (villin 1): involved in, IEA; ISS

Genes annotated directly: involved in, IEA (5):
MIR545, MIR95, MIR421, FUCA2, SLC11A1

Genes annotated directly: involved in, IBA (6):
- A0A5G2R5T8
- A0A5G2QKP2
- F1S6T9
- A0A287BCF7
- TRAV6
- C2 (complement C2)

Complexes and other annotated entities (1):
- miRNA (multiple genes): involved in, IEA
